Organism: Mus musculus (genes given as human orthologs)
Source: Harmonizome dataset Allen Brain Atlas Adult Mouse Brain Tissue Gene Expression Profiles
Set type: tissue
Association: gene-tissue associations by differential expression of gene across tissues
Measurement: gene expression by in situ hybridization

High expression (425):
ICE2 CLDND2 SLC22A15 LRAT RASL12 VASH2 GLI3 VMO1 MYBPH SKAP1 OR10V1 TCF21 SYDE1 IFT140 UBE3D BLOC1S3 MFSD1 ZXDC BORA DPT TOPBP1 GOLGA7 RNF151 SEMA4D LMBR1
CSRP1 QTRT2 CABP2 TSPAN2 ASPA C6orf15 WNT3A CENPL TP73 APOA1 DNAJB13 ERGIC2 PRSS46P RAB31 S100G TACC3 DNAL1 ABCA9 OTOP3 IFFO2 KLHDC9 ZSCAN12 LCN2 RNASEH2C ADAD2
BPGM PMCH GARRE1 SFTPD CHST3 TOP1MT RALGDS TMEM217 TCERG1 TECTA MTERF1 PCDHA1 SPATA9 STAT4 BMP2K CXCL17 DMBX1 ADAMTS13 MRM2 OR51I2 RAI1 OPALIN ZFP92 KLHL25 HOXC11
TSLP CLEC4M RBBP9 IGHMBP2 MED29 ACTRT3 TPGS1 SUMO3 POLR3D MGAM CDC42EP2 MVK CLRN1 PDCD11 ZNF408 CCDC70 PCDHGA3 CCP110 MCM9 GPR33 AZI2 MYL6B GPR82 DYNLT1 FMO2
NR1I3 COX7A2L SLC35F2 TMEM167B KDM4D IFRD2 TRIM59 UGT3A1 TSGA10IP PDZD7 PARP3 NEURL2 ZNF507 SLC10A1 RETREG1 NANOS1 NGRN MIS12 XIRP2 TP63 FCRL5 PLEC PPP1R14A RIOK2 DNAJB8
TXNDC8 ZSCAN22 TRIM26 SAP18 TAB3 LHFPL4 ADCY10 CFAP52 NFKBIZ CENPC TEX56P CPVL C6orf120 RNASE13 ZNF710 HCRT GPX1 ZNF641 FBXW10 DNAJC13 ITGA1 KCNH6 DPAGT1 SLC22A24 TEPSIN
TOR1AIP2 RAD54L2 COL22A1 HHIPL1 FRMD8 CNGA1 TRPM1 ACTBL2 FFAR3 WFDC5 BMPER FLJ22184 CCR10 SLC44A1 DCAF17 SOX21 SLC29A3 C11orf52 KLK9 ITPRIPL1 ARMCX3 IL2RG LAMP2 ALDH3B1 CCDC42
PIK3R2 RTKN2 TUBE1 STAR PATE2 CDH23 DUSP23 HYCC1 UCN3 WIPI1 ACSL5 MAB21L3 CENPT IL12B PLEKHA3 OTUD7B DACH2 NSMCE2 EIF4A2 PKD2 GARIN1B SACK1E AMTN AZGP1 LENG1
SOX10 ACER3 NOP14 USP44 C1orf174 IRF6 EPHB2 CARF CD5 CLCA2 ACOT12 MOB1A PTPN7 HAS2 NOXA1 POLD1 ABRACL ATG4A RAD51 MPHOSPH9 MAGT1 ALG5 GRAP ST6GALNAC1 CD200R1
LMO1 MYH3 MORN5 ARHGAP24 CFAP206 AREG GPR45 PHKA1 CLDN4 SRPK1 LANCL3 SLPI ENPP6 NEK3 TNF C1orf74 CDC27 ADRA2A CNOT10 OLIG1 NUBPL BPIFB4 NCAPH RNF122 DAAM1
RANBP17 HTR7 NENF PEX2 PRSS22 SEMA4B SPIRE2 IFI44L OR52I2 XIAP BHLHA15 ANKRD42 CTPS1 PTF1A TMCO6 GABRR1 TCERG1L RBL1 SKA2 AFM TIPARP FIGN TBX2 SLC28A3 MKNK2
LBH CEND1 TMEM26 XPA PAF1 GALNT6 GPR55 KLF12 GABRP DRD3 GFRA4 CCNB3 C2CD3 CARD11 TRH WDR31 AUNIP AKT1S1 BFSP2 REM2 GSN OCRL SKIC3 ARHGAP45 FAABTP
IGFBP1 IL7R RTKN AGMAT TNXB FHDC1 RPF2 MARVELD2 SPATS2L CSAD TMC5 ZNF416 NUP35 NUSAP1 PTP4A1 ZNF276 ARHGEF18 DHRS13 ARRDC5 SPATA6 GLYAT LSM12 RBM11 CEP63 PMEL
GAREM2 GRN PAFAH2 CDK15 PWWP2B NPC2 MANBA GNG2 GET3 TNFRSF14 ANKRD11 TBL3 AGO1 ICAM4 TBC1D16 PTGES3L GPR107 USPL1 ARRDC3 PADI4 UGDH ITGAL RFX4 SAPCD2 BPIFB3
DRC4 CERS4 CBY2 GTSF1 SYT15 UCKL1 TEDC2 ARV1 NPM2 ARHGAP23 HMGCLL1 CLHC1 MEOX2 ZNF569 UBE4A KLHL5 PHLPP1 C11orf65 SLC45A1 ABCF1 TNNI1 TM7SF2 TMC3 MOBP NPHP1
RSBN1 F2RL1 CBX4 HIGD1C NCKAP5 POLA1 FGFBP3 FLII FEZF1 NEMP1 TSPAN32 PTPN23 TFAP2E SGCA HOOK2 AMACR PGLYRP1 ASPN TPRG1L ZDHHC9 SGCG TNRC6A BUD23 ABHD12B CDX1
SLC35E1 ZBTB39 TNFRSF17 LIMK1 SGK2 LPAR1 VWC2L GLP1R CPA2 CLIC4 CAVIN3 DENND6A PGPEP1L STYXL1 PUF60 KRT31 SIMC1 LYPD8 ELL3 THBS2 CCR5 ZDHHC3 GNGT2 RAVER1 BRWD3

Low expression (493):
DNASE1L1, ZNF780B, CHST14, FTH1, DAO, ABCG8, GDF10, CFLAR, CYP2C18, IL1R2, SPOPL, GRK4, C12orf71, PRDM5, TBC1D8B, GFRAL, RNF213, GNG10, MKKS, NT5C2, CCDC71L, SLC6A2, KHSRP, GZMA, TSPYL5,
AK8, ETFB, DDX20, TDO2, UBQLN3, CENPU, PCDHGB1, EEF1D, SLC22A16, HIPK3, NAF1, LOC102723899, MAP2K2, USP35, BLZF1, LTC4S, LAYN, MLIP, PEX26, DTWD1, CEP20, OR2C1, ZKSCAN5, GATA4, MEI4,
MPP7, CSPP1, RILPL2, ASB11, HAT1, RNF144A, MSANTD1, C5orf63, NDUFAF2, MYOF, PGC, NPVF, ANXA4, CATSPERD, WSCD2, XKR8, SMOC2, FUT4, RTN4IP1, KCNQ4, GPR87, CTLA4, RALGAPB, CLEC5A, DNAAF2,
HAO2, PHF7, FAM8A1, CDKL4, EXOC4, STAG1, NEB, SLC16A5, CEL, SH2D4A, ZFP2, GIPR, BCL2A1, RBM15, TUBGCP4, FPGT, MXD1, CEBPG, ARHGAP6, ZNF519, KYAT3, DNAAF6, ZFP3, INTU, SUDS3,
C12orf60, WASF1, PGK2, TAS2R38, ING3, GREB1L, KIF21B, METTL18, ZC4H2, INCENP, SAXO2, TSACC, SYNE2, IGF2R, COL5A3, B3GNT7, VIT, GLT1D1, PCDHA2, NOL4, C2orf76, IRF4, PLK5, SPRR1A, GTSF1L,
GRM6, CHM, COA4, SNTA1, ZNF275, GLYCTK, NCF4, MRPL11, SLC15A3, TBX22, ZNF652, RNF222, ZBTB10, QRICH1, OR10W1, ABCC1, FUNDC1, DENND3, RNF41, RCOR2, STOM, C1QTNF9B, CFAP97, LY6G5C, ROCK1,
NUP153, CASP2, C10orf62, TAMM41, CFP, RLN1, APOL2, CCDC38, NSD3, TMEM150C, LAPTM4B, DUSP18, OSTN, FIBCD1, ERCC6L, TATDN3, CCL3L3, PRR23A, MFSD2B, LARP4, FHIP1A, GARIN5A, RBBP4, KL, FBXO47,
ANGPTL4, TESK1, SLC7A8, LEMD3, ZC3H7B, TNFAIP8, SLC9A3, GINS3, MEX3A, FSIP2, KCTD14, IFT46, TTPA, DHPS, KBTBD2, PIKFYVE, CEP128, SEPTIN5, PEX11B, ACTL9, PAK1IP1, SNN, VPS13B, CCDC97, ATF6,
LYAR, DAPL1, CSTF1, ZIC2, LEP, DPPA2, RABGAP1, SHLD1, UAP1L1, SCGB3A2, FOXC1, DUSP4, ADGRG4, SOCS3, NIFK, PFDN4, SPMAP1, NCF1, SUSD4, ZNF367, ARAP2, PLAC8L1, PRSS21, ZNF18, CCR8,
ACAT2, TMEM154, ERICH3, SLC25A44, BRD7, GALNT15, USP53, ZNF467, DTD2, STYXL2, KRT80, CLEC16A, OR2T6, MOB3A, MBD2, CHMP2B, MYRFL, CCDC90B, ZNF277, HPS4, B3GALT1, LACC1, ZC3H12B, EXOC5, VPS36,
SLC35D4, GOLPH3, DHX35, PRDM10, HDAC4, DNAH12, TERF2, CD34, MRPL40, RASA2, COG5, RHPN1, AVPR2, RAB12, CLDN17, HACD1, NMNAT1, ELOC, PSME3, TAF11, PMPCA, PYCR1, TFAP2B, YEATS4, GPR15,
F9, ZNF473, IL2RA, PCBD2, KCNU1, RBIS, UCHL5, JRKL, PIK3CB, DPM2, BORCS5, KIRREL2, RNF19B, ADGRD1, BMPR1A, BIN3, PBXIP1, ING2, NEURL1, CCDC138, LY6G5B, DDX49, CGGBP1, ATXN7L1, GPAM,
COQ3, C5orf46, MAN1C1, ARMCX5, HOXC5, SLC35E3, PSMC3, MMD2, CLN8, MITD1, LGR4, NFYA, RNF217, CASQ1, PCDHAC1, COL27A1, KLHL34, EIF3K, TSEN15, TMEM255B, TRIO, PRPH2, METTL3, OMD, RHOBTB2,
THAP7, SAXO5, ANKRD35, PORCN, HELZ, DOCK5, BMAL1, CXXC1, EPHX1, PPIL6, BMP5, TAF5L, DRC10, RB1CC1, CD14, COL5A1, TMEM44, DAND5, IQUB, ACTN1, SLC16A9, CIBAR1, ZNF180, PPP1R13B, ST6GALNAC2,
MAP3K19, ARHGAP17, CORO2B, TOMM22, VAX2, MAGEB18, COG4, FBXL17, MYADM, IQCK, C12orf56, LAMA3, MICB, LAMTOR3, RHOF, MLF1, VPS26B, MNT, SLC38A12, SOWAHB, CNOT8, GZMK, ZNF282, SLC35D1, TRAPPC11,
DPP8, HMGCL, GLT8D2, UMODL1, CACTIN, CYTH4, ZC3H8, ADGRA2, HEMK1, NLRP2, MYO1E, ZNF827, ATP6AP2, ARHGEF28, EFCAB6, ANKEF1, GAS2L1, KIF4A, RAD50, KLHL28, MYO9B, MRPS18C, LOC100132146, MPEG1, NUS1,
OR8D4, GRB14, CNOT4, LYST, SPO11, RHOJ, AKNAD1, LGALS3, KLHDC7A, TPRG1, PRKD2, NOTCH2, MED10, PDLIM4, INSC, CYB5R4, TOR1A, CRBN, MYO5C, ABCA6, C11orf86, NUDT16L1, POLR2A, MIEF1, INTS11,
BRD10, SLC35E4, MAP4K1, SYCP3, MITF, IFNK, HECW1, USP36, HEATR5A, SUOX, PLSCR4, PHYKPL, ASB5, HEPHL1, SPEN, CTDP1, PDE6C, SLC7A7, FILIP1, ATP5MF-PTCD1, SALL4, MEOX1, HUS1, PARP16, OSGEPL1,
BYSL, PAK6, GXYLT1, CFAP251, CCL25, GLRX2, BRI3, SERAC1, KSR1, CHERP, GSDMA, ADA, OR3A3, STX11, CSNK1A1, JAGN1, TRMT61A, NAGA, JADE3, PSMC2, AK9, TNMD, GPR179, MTMR3, HNRNPF,
NAA15, DIP2C, TG, ACKR4, ABHD14A, LOC100506944, H3C15, PHIP, DNTTIP2, CSNK1G3, KPLCE, DNAI2, SEMA4C, RAPGEF4, FANCM, FSCN3, ROS1, NT5C1A

Set: superficial stratum of PPaA
